proton-transporting two-sector ATPase complex, proton-transporting domain
Mus musculus, Gene Ontology annotations

A protein complex that forms part of a proton-transporting two-sector ATPase complex and carries out proton transport across a membrane. The proton-transporting domain (F0, V0, or A0) includes integral and peripheral membrane proteins.

Identifier: GO:0033177
Parent terms: is a membrane protein complex; part of proton-transporting two-sector ATPase complex
Child terms with annotated genes: proton-transporting V-type ATPase, V0 domain (12)
Aspect: cellular component
Evidence codes: IEA electronic annotation

Genes annotated directly: part of, IEA (5):
- Atp5mc1 (ATP synthase membrane subunit c locus 1)
- Atp5mc2 (ATP synthase membrane subunit c locus 2)
- Atp5mc3 (ATP synthase membrane subunit c locus 3)
- Atp6v0b (ATPase, H+ transporting, lysosomal V0 subunit B)
- Atp6v0c (ATPase, H+ transporting, lysosomal V0 subunit C)

Further genes annotated to more specific terms (10):
- Atp6ap2 (ATPase, H+ transporting, lysosomal accessory protein 2)
- Atp6v0a1 (ATPase, H+ transporting, lysosomal V0 subunit A1)
- Atp6v0a2 (ATPase, H+ transporting, lysosomal V0 subunit A2)
- Atp6v0a4 (ATPase, H+ transporting, lysosomal V0 subunit A4)
- Atp6v0d1 (ATPase, H+ transporting, lysosomal V0 subunit D1)
- Atp6v0d2 (ATPase, H+ transporting, lysosomal V0 subunit D2)
- Atp6v0e (ATPase, H+ transporting, lysosomal V0 subunit E)
- Atp6v0e2 (ATPase, H+ transporting, lysosomal V0 subunit E2)
- Rnasek (ribonuclease, RNase K)
- Tcirg1 (T cell, immune regulator 1, ATPase, H+ transporting, lysosomal V0 protein A3)
